# SRP-dependent cotranslational protein targeting to membrane, signal sequence recognition

Organism: Sus scrofa
Source: Gene Ontology annotations
Aspect: biological process
Evidence codes: IBA biological aspect of ancestor; IEA electronic annotation

The process in which SRP binds to the signal peptide in a nascent protein, causing protein elongation to pause, during cotranslational membrane targeting.

Genes annotated directly (1):
- SRP19 (signal recognition particle 19): involved in, IBA

Genes annotated directly: involved in, IEA (7):
LOC102723301, Sus scrofa (pig) Metazoan signal recognition particle RNA (ENSSSCG00000023774.3), Sus scrofa (pig) Metazoan signal recognition particle RNA (ENSSSCG00000024209.3), Sus scrofa (pig) Metazoan signal recognition particle RNA (ENSSSCG00000024387.2), Sus scrofa (pig) Metazoan signal recognition particle RNA (ENSSSCG00000026069.3), Sus scrofa (pig) Metazoan signal recognition particle RNA (ENSSSCG00000033205.2), Sus scrofa (pig) Metazoan signal recognition particle RNA (multiple genes)

Complexes and other annotated entities (63):
- lncRNA (ENSSSCG00050005910.1): involved in, IEA
- lncRNA (ENSSSCG00070024851.1): involved in, IEA
- Metazoan signal recognition particle RNA (ENSSSCG00005016757.1): involved in, IEA
- Metazoan signal recognition particle RNA (ENSSSCG00005020887.1): involved in, IEA
- Metazoan signal recognition particle RNA (ENSSSCG00005023088.1): involved in, IEA
- Metazoan signal recognition particle RNA (ENSSSCG00005029357.1, ENSSSCG00050075941.1, ENSSSCG00055030440.1, ENSSSCG00060057394.1): involved in, IEA
- Metazoan signal recognition particle RNA (ENSSSCG00005032819.1, ENSSSCG00015029472.1, ENSSSCG00060031599.1): involved in, IEA
- Metazoan signal recognition particle RNA (ENSSSCG00005035882.1, ENSSSCG00050035640.1): involved in, IEA
- Metazoan signal recognition particle RNA (ENSSSCG00005037163.1): involved in, IEA
- Metazoan signal recognition particle RNA (ENSSSCG00005038461.1, ENSSSCG00060034475.1): involved in, IEA
- Metazoan signal recognition particle RNA (ENSSSCG00005039264.1, ENSSSCG00040072100.1): involved in, IEA
- Metazoan signal recognition particle RNA (ENSSSCG00015001095.1): involved in, IEA
- Metazoan signal recognition particle RNA (ENSSSCG00015004317.1, ENSSSCG00030056794.1, ENSSSCG00040027821.1): involved in, IEA
- Metazoan signal recognition particle RNA (ENSSSCG00015043978.1, ENSSSCG00060053977.1): involved in, IEA
- Metazoan signal recognition particle RNA (ENSSSCG00015049023.1): involved in, IEA
- Metazoan signal recognition particle RNA (ENSSSCG00015054087.1, ENSSSCG00030034682.1, ENSSSCG00040058131.1): involved in, IEA
- Metazoan signal recognition particle RNA (ENSSSCG00015079585.1, ENSSSCG00040038760.1, ENSSSCG00060076296.1, ENSSSCG00065010300.1): involved in, IEA
- Metazoan signal recognition particle RNA (ENSSSCG00025046682.1, ENSSSCG00035040835.1, ENSSSCG00045027435.1): involved in, IEA
- Metazoan signal recognition particle RNA (ENSSSCG00025057217.1): involved in, IEA
- Metazoan signal recognition particle RNA (ENSSSCG00025068477.1): involved in, IEA
- Metazoan signal recognition particle RNA (ENSSSCG00025076462.1): involved in, IEA
- Metazoan signal recognition particle RNA (ENSSSCG00030005920.1): involved in, IEA
- Metazoan signal recognition particle RNA (ENSSSCG00030033331.1): involved in, IEA
- Metazoan signal recognition particle RNA (ENSSSCG00030051354.1): involved in, IEA
- Metazoan signal recognition particle RNA (ENSSSCG00030062650.1): involved in, IEA
- Metazoan signal recognition particle RNA (ENSSSCG00030065546.1): involved in, IEA
- Metazoan signal recognition particle RNA (ENSSSCG00030067391.1, ENSSSCG00060008838.1): involved in, IEA
- Metazoan signal recognition particle RNA (ENSSSCG00030067402.1): involved in, IEA
- Metazoan signal recognition particle RNA (ENSSSCG00035013761.1, ENSSSCG00055028264.1): involved in, IEA
- Metazoan signal recognition particle RNA (ENSSSCG00035019679.1): involved in, IEA
- Metazoan signal recognition particle RNA (ENSSSCG00035022018.1): involved in, IEA
- Metazoan signal recognition particle RNA (ENSSSCG00040010236.1): involved in, IEA
- Metazoan signal recognition particle RNA (ENSSSCG00040010618.1, ENSSSCG00050037731.1): involved in, IEA
- Metazoan signal recognition particle RNA (ENSSSCG00040030321.1): involved in, IEA
- Metazoan signal recognition particle RNA (ENSSSCG00040036582.1): involved in, IEA
- Metazoan signal recognition particle RNA (ENSSSCG00040057168.1, ENSSSCG00060006871.1): involved in, IEA
- Metazoan signal recognition particle RNA (ENSSSCG00045002565.1, ENSSSCG00050062869.1, ENSSSCG00060053958.1): involved in, IEA
- Metazoan signal recognition particle RNA (ENSSSCG00045007888.1): involved in, IEA
- Metazoan signal recognition particle RNA (ENSSSCG00050023836.1): involved in, IEA
- Metazoan signal recognition particle RNA (ENSSSCG00050041205.1): involved in, IEA
- Metazoan signal recognition particle RNA (ENSSSCG00050056107.1): involved in, IEA
- Metazoan signal recognition particle RNA (ENSSSCG00050076109.1): involved in, IEA
- Metazoan signal recognition particle RNA (ENSSSCG00055010988.1): involved in, IEA
- Metazoan signal recognition particle RNA (ENSSSCG00055011003.1): involved in, IEA
- Metazoan signal recognition particle RNA (ENSSSCG00055011404.1): involved in, IEA
- Metazoan signal recognition particle RNA (ENSSSCG00055026056.1): involved in, IEA
- Metazoan signal recognition particle RNA (ENSSSCG00060031650.1): involved in, IEA
- Metazoan signal recognition particle RNA (ENSSSCG00060056757.1): involved in, IEA
- Metazoan signal recognition particle RNA (ENSSSCG00065039739.1): involved in, IEA
- Metazoan signal recognition particle RNA (ENSSSCG00065049683.1): involved in, IEA
- Metazoan signal recognition particle RNA (ENSSSCG00070001003.1): involved in, IEA
- Metazoan signal recognition particle RNA (ENSSSCG00070001461.1): involved in, IEA
- Metazoan signal recognition particle RNA (ENSSSCG00070002492.1): involved in, IEA
- Metazoan signal recognition particle RNA (ENSSSCG00070003562.1): involved in, IEA
- Metazoan signal recognition particle RNA (ENSSSCG00070015657.1): involved in, IEA
- Metazoan signal recognition particle RNA (ENSSSCG00070018532.1): involved in, IEA
- Metazoan signal recognition particle RNA (ENSSSCG00070025597.1): involved in, IEA
- Metazoan signal recognition particle RNA (ENSSSCG00070025642.1): involved in, IEA
- Metazoan signal recognition particle RNA (ENSSSCG00070028261.1): involved in, IEA
- Metazoan signal recognition particle RNA (ENSSSCG00070029335.1): involved in, IEA
- Metazoan signal recognition particle RNA (ENSSSCG00070030101.1): involved in, IEA
- Metazoan signal recognition particle RNA (multiple genes): involved in, IEA
- signal recognition particle RNA: involved in, IEA

Identifier: GO:0006617
Synonyms: signal sequence recognition during SRP-dependent cotranslational protein targeting to membrane; SRP-dependent cotranslational membrane targeting, signal sequence recognition; SRP-dependent cotranslational protein-membrane targeting, signal sequence recognition
Parent terms: is a protein-containing complex assembly; part of SRP-dependent cotranslational protein targeting to membrane
